GO term: cyanide catabolic process
Species: Arabidopsis thaliana
Database: Gene Ontology annotations
Description: The chemical reactions and pathways resulting in the breakdown of cyanide, NC-, the anion of hydrocyanic acid. Cyanide is a potent inhibitor of respiration.
Identifier: GO:0019500
Synonyms: cyanide breakdown; cyanide catabolism; cyanide degradation
Parent terms: is a catabolic process; is a cyanide metabolic process
Aspect: biological process
Evidence codes: IMP mutant phenotype

Genes annotated directly (1):
- CYSC1 (cysteine synthase C1): acts upstream of or within, IMP PMID:20935247
